Organism: Gallus gallus
Source: Gene Ontology annotations
Aspect: biological process
Evidence codes: IEA electronic annotation; ISS sequence or structural similarity

Genes annotated directly (1):
- IGF1 (insulin like growth factor 1): involved in, IEA; ISS

Genes annotated directly: involved in, IEA (12):
GPX1, PRELID1, PSMD10, TRIAP1, PPIF, PARL, OPA1, GHITM, HGF, BAK1, A0A8V0YWF9, PARK2

GO term: negative regulation of release of cytochrome c from mitochondria
Any process that decreases the rate, frequency or extent of release of cytochrome c from mitochondria, the process in which cytochrome c is enabled to move from the mitochondrial intermembrane space into the cytosol, which is an early step in apoptosis and leads to caspase activation.
Identifier: GO:0090201
Parent terms: is a negative regulation of organelle organization; is a regulation of release of cytochrome c from mitochondria; is a negative regulation of apoptotic signaling pathway
Regulates: negatively regulates release of cytochrome c from mitochondria
